# choroiditis

Organism: Xenopus tropicalis
Source: Alliance of Genome Resources disease annotations
Evidence codes: IEA electronic annotation

Inflammation of the choroid.

Associated genes (4):
- svep1l (sushi, von Willebrand factor type A, EGF and pentraxin domain containing 1 like): implicated via orthology, IEA based on CFH (Hsa)
- cfb (complement factor B): implicated via orthology, IEA based on CFB (Hsa)
- LOC100497496 (coagulation factor XIII B chain): implicated via orthology, IEA based on CFH (Hsa)
- cfh (complement factor H): implicated via orthology, IEA based on CFH (Hsa)

Further genes annotated to more specific terms (9):
- cxcl2 (C-X-C motif chemokine ligand 2)
- cxcl8a (C-X-C motif chemokine ligand 8a gene 1)
- cxcl8b.2 (C-X-C motif chemokine ligand 8b gene 2)
- col2a1 (collagen, type II, alpha 1)
- il10 (interleukin 10)
- il6 (interleukin 6)
- mhc1-uaa (major histocompatibility complex, class I, UA alpha chain)
- mhc1-uca (major histocompatibility complex, class 1, UC alpha chain)
- cxcl8a.2 (C-X-C motif chemokine ligand 8a gene 2)

Identifier: DOID:11406
Parent terms: is a posterior uveitis; is a choroid disease
Child terms with annotated genes: chorioretinitis (9)
